Organism: Homo sapiens
Source: Harmonizome dataset Reactome Pathways
Set type: pathway
Association: protein-pathway associations from curated pathways
Measurement: association by literature curation

Genes (10):
- AKT1 (AKT serine/threonine kinase 1)
- CALM1 (calmodulin 1)
- DHFR (dihydrofolate reductase)
- GCH1 (GTP cyclohydrolase 1)
- GCHFR (GTP cyclohydrolase I feedback regulator)
- HSP90AA1 (heat shock protein 90 alpha family class A member 1)
- NOS3 (nitric oxide synthase 3)
- PRKG2 (protein kinase cGMP-dependent 2)
- PTS (6-pyruvoyltetrahydropterin synthase)
- SPR (sepiapterin reductase)

Gene set: Tetrahydrobiopterin (BH4) synthesis, recycling, salvage and regulation
Link: http://www.reactome.org/PathwayBrowser/#/R-HSA-1474151
